Uterus-t Cell
Homo sapiens, Enrichr library Tabula Sapiens

Set type: marker genes of a cell type
Resource: https://tabula-sapiens-portal.ds.czbiohub.org/

Genes (100):
ANXA1, B2M, BTG1, CALM1, EEF1A1, EIF1, FAU, FTH1, FTL, GAPDH, H3-3B, HLA-A, HLA-B, HLA-C, HSP90AA1, HSP90AB1, HSPA1A, HSPA8, IL7R, JUND, MT-ATP6, MT-CO1, MT-CO2, MT-CO3, MT-CYB,
MT-ND2, MT-ND3, MT-ND4, MT-ND5, NACA, PTMA, RPL10A, RPL11, RPL12, RPL13A, RPL14, RPL15, RPL18, RPL18A, RPL19, RPL21, RPL23A, RPL26, RPL27A, RPL28, RPL29, RPL3, RPL30, RPL32, RPL34,
RPL35, RPL35A, RPL36, RPL37, RPL37A, RPL38, RPL39, RPL41, RPL5, RPL6, RPL7A, RPL8, RPL9, RPLP0, RPLP1, RPLP2, RPS13, RPS14, RPS15, RPS15A, RPS16, RPS18, RPS19, RPS2, RPS20,
RPS21, RPS23, RPS24, RPS25, RPS26, RPS27, RPS27A, RPS28, RPS29, RPS3, RPS3A, RPS4X, RPS5, RPS6, RPS7, RPS8, RPS9, RPSA, SRGN, TMSB10, TMSB4X, TPT1, TSC22D3, UBA52, VIM
